Organism: Homo sapiens
Source: Enrichr library GO Biological Process 2026
Set type: genes annotated to a Gene Ontology biological process
Resource: http://www.geneontology.org/

Genes (9):
- FBXO38 (F-box protein 38)
- HLA-DRB1 (major histocompatibility complex, class II, DR beta 1)
- HLA-DRB3 (major histocompatibility complex, class II, DR beta 3)
- YWHAG (tyrosine 3-monooxygenase/tryptophan 5-monooxygenase activation protein gamma)
- GSDME (gasdermin E)
- HSPD1 (heat shock protein family D (Hsp60) member 1)
- HRG (histidine rich glycoprotein)
- PRKAA1 (protein kinase AMP-activated catalytic subunit alpha 1)
- KLHL22 (kelch like family member 22)

Set: Positive Regulation of Immune Response to Tumor Cell (GO:0002839)
